Organism: Mus musculus
Source: Gene Ontology annotations
Aspect: molecular function
Evidence codes: IEA electronic annotation; ISS sequence or structural similarity

Genes annotated directly (25):
- Mir1983 (microRNA 1983): enables, IEA
- mt-Ta (tRNA alanine, mitochondrial): enables, IEA; ISS PMID:7332926
- mt-Tc (tRNA cysteine, mitochondrial): enables, ISS PMID:7332926
- mt-Td (tRNA aspartic acid, mitochondrial): enables, ISS PMID:7332926
- mt-Te (tRNA glutamic acid, mitochondrial): enables, ISS PMID:7332926
- mt-Tf (tRNA phenylalanine, mitochondrial): enables, IEA; ISS PMID:7332926
- mt-Tg (tRNA glycine, mitochondrial): enables, ISS PMID:7332926
- mt-Th (tRNA histidine, mitochondrial): enables, IEA; ISS PMID:7332926
- mt-Ti (tRNA isoleucine, mitochondrial): enables, IEA; ISS PMID:7332926
- mt-Tk (tRNA lysine, mitochondrial): enables, ISS PMID:7332926
- mt-Tl1 (tRNA leucine 1, mitochondrial): enables, IEA; ISS PMID:7332926
- mt-Tl2 (tRNA leucine 2, mitochondrial): enables, IEA; ISS PMID:7332926
- mt-Tm (tRNA methionine, mitochondrial): enables, IEA; ISS PMID:7332926
- mt-Tn (tRNA asparagine, mitochondrial): enables, IEA; ISS PMID:7332926
- mt-Tp (tRNA proline, mitochondrial): enables, ISS PMID:7332926
- mt-Tq (tRNA glutamine, mitochondrial): enables, IEA; ISS PMID:7332926
- mt-Tr (tRNA arginine, mitochondrial): enables, ISS PMID:7332926
- mt-Ts1 (tRNA serine 1, mitochondrial): enables, IEA; ISS PMID:7332926
- mt-Ts2 (tRNA serine 2, mitochondrial): enables, ISS PMID:7332926
- mt-Tt (tRNA threonine, mitochondrial): enables, ISS PMID:7332926
- mt-Tv (tRNA valine, mitochondrial): enables, IEA; ISS PMID:7332926
- mt-Tw (tRNA tryptophan, mitochondrial): enables, ISS PMID:7332926
- mt-Ty (tRNA tyrosine, mitochondrial): enables, IEA; ISS PMID:7332926
- n-TSaga9 (nuclear encoded tRNA serine 9 (anticodon AGA)): enables, IEA
- n-TStga1 (nuclear encoded tRNA serine 1 (anticodon TGA)): enables, IEA

GO term: triplet codon-amino acid adaptor activity
The codon binding activity of a tRNA that positions an activated amino acid, mediating its insertion at the correct point in the sequence of a nascent polypeptide chain during protein synthesis.
Identifier: GO:0030533
Parent terms: is a mRNA binding; is a molecular adaptor activity
